# neurodevelopmental disorder with spastic paraplegia and microcephaly

Organism: Homo sapiens
Source: Rat Genome Database disease ontology annotations
Evidence codes: IAGP association of genotype and phenotype

An amino acid metabolic disorder characterized delayed psychomotor development with delayed walking, moderately to severely impaired intellectual development, and poor or absent speech that has material basis in homozygous or compound heterozygous mutation in the GPT2 gene on chromosome 16q11.2. Postnatal microcephaly and spastic paraplegia are also common.

Genes annotated directly (1):
- GPT2 (glutamic--pyruvic transaminase 2): IAGP from ClinVar; IAGP from OMIM; IAGP from ClinVar PMID:24901346; 2 more

Identifier: DOID:0070542
Synonyms: autosomal recessive mental retardation 49; glutamate pyruvate transaminase 2 deficiency; GPT2 deficiency; GPT2-RELATED CONDITION; GPT2-RELATED NEURODEVELOPMENTAL DISORDER; MRT49
Parent terms: is a autosomal recessive intellectual developmental disorder; is a amino acid metabolic disorder
